# Astrocytes, Temporal cortex

Organism: Homo sapiens
Source: singleCellBase
Tissue: Temporal cortex

Markers, PMID 33028830 (3):
FGFR3 AQP4 GJB6

Papers: Identification of epilepsy-associated neuronal subtypes and gene expression underlying epileptogenesis
